Organism: Mus musculus
Source: MSigDB 2026.2.Mm, Mammalian Phenotype Ontology

Members (110):
Pitx2, Col10a1, Fam83h, Recql4, Edar, Ssu2, Gja1, Alpl, Alkbh1, Hhat, Notum, Slc4a2, Mmp20, Col1a1, Bmp7, Lrp6, Msx2, Trp63, 4930453N24Rik, Slc4a4, Nf2, Ctnnb1, Arl6, Clcn7, Pthlh,
Csf1, Nkx2-3, Clcn5, Tnn, Ambn, Dmp1, Agpat2, Fam20c, Rps6ka3, Amtn, Gli3, Arhgap29, Wdr72, Bcl11b, Csf1r, Ccl2, Tcirg1, Fos, Spi1, Lama3, Smpd3, Dip2a, Sim2, Traf6, Mitf,
Lama5, Tgfb1, Chst14, Ctsk, Nfic, Msx1, Itga11, Enam, Ibsp, Fam20a, Lrp4, Nectin1, Sostdc1, Chuk, Map3k11, Fgfr2, Osr2, Irf6, Mast4, Tnfsf11, Smg1, Sp6, Postn, Dlx5, Nfe2l2,
Eda, Antxr1, Cpne7, Barx1, Pax9, Rspo2, Slc24a4, Dspp, Spry2, Tnfrsf11a, Ltbp3, Lef1, Ostm1, Odaph, Amelx, Ccdc154, Trps1, Fgf9, Relt, Rogdi, Snx10, Cnnm4, Adgrf2, Mmp14, Sp3,
Irx1, Otud7a, Fuz, Il1r1, Nphp3, Fst, Runx2, Src, Wnt10a, Stag1

Gene set: MP_ABNORMAL_TOOTH_DEVELOPMENT
any anomaly in the formation of the teeth
Exact source: MP:0000116
